Set: TG(22:1(13Z)/20:4(5Z,8Z,11Z,14Z)/20:4(8Z,11Z,14Z,17Z))
Species: Homo sapiens
Database: Harmonizome dataset HMDB Metabolites of Enzymes
Link: http://www.hmdb.ca/metabolites/HMDB51743
Set type: metabolite
Association: protein-metabolite associations by manual literature curation
Measurement: association by literature curation

Genes (34):
APOA1, LIPG, MOGAT3, LIPC, MOGAT2, APOA4, CES1, DGAT2, CPT1A, LPL, LIPA, P4HB, MOGAT1, APOB, CPT1B, LIPE, CD36, PNPLA4, PNPLA3, CETP, MTTP, DGAT1, PNLIP, PLB1, PNLIPRP2,
APOA5, PNLIPRP1, LIPF, CPT2, CEL, SLC27A1, APOC3, MGLL, APOE
